GO term: G protein-coupled glutamate receptor binding
Species: Homo sapiens
Database: Gene Ontology annotations
Description: Binding to a G protein-coupled glutamate receptor (a metabotropic glutamate receptor).
Identifier: GO:0035256
Synonyms: G-protein coupled glutamate receptor binding; metabotropic glutamate receptor binding
Parent terms: is a G protein-coupled receptor binding; is a glutamate receptor binding
Child terms with annotated genes: type 2 metabotropic glutamate receptor binding (2); type 3 metabotropic glutamate receptor binding (3); type 5 metabotropic glutamate receptor binding (4)
Aspect: molecular function
Evidence codes: IBA biological aspect of ancestor; IEA electronic annotation

Genes annotated directly (3):
- HOMER1 (homer scaffold protein 1): enables, IEA; IBA
- HOMER2 (homer scaffold protein 2): enables, IEA; IBA
- HOMER3 (homer scaffold protein 3): enables, IEA; IBA

Further genes annotated to more specific terms (7):
- ADORA2A (adenosine A2a receptor)
- CALM3 (calmodulin 3)
- FYN (FYN proto-oncogene, Src family tyrosine kinase)
- NECAB2 (N-terminal EF-hand calcium binding protein 2)
- NHERF1 (NHERF family PDZ scaffold protein 1)
- NHERF2 (NHERF family PDZ scaffold protein 2)
- PRNP (prion protein (Kanno blood group))
